# nicotinamide phosphoribosyltransferase activity

Organism: Sus scrofa
Source: Gene Ontology annotations
Aspect: molecular function
Evidence codes: IBA biological aspect of ancestor; IEA electronic annotation; ISS sequence or structural similarity

Catalysis of the reaction: diphosphate + nicotinamide mononucleotide = 5-phospho-alpha-D-ribose 1-diphosphate + H+ + nicotinamide.

Genes annotated directly (1):
- NAMPT (nicotinamide phosphoribosyltransferase): enables, IEA; ISS; IBA

Identifier: GO:0047280
Parent terms: is a pentosyltransferase activity
